Organism: Homo sapiens
Source: Harmonizome dataset Achilles Cell Line Gene Essentiality Profiles
Set type: cell line
Association: gene-cell line associations by sensitivity of cell line to gene knockdown
Measurement: relative cell proliferation

Increased fitness (166):
FRK CLCA3P MAP6 ARPC4-TTLL3 IL2RB SENP5 RPS6KA1 IRF8 PLD6 SLC18A2 TRIP6 FADS6 HAND2 RNF144B ARPC4 CCT6A MFHAS1 SLC7A1 CHD6 PNLIPRP1 M6PR OIP5 FGD4 CCNI MMP21
CHRNB2 ACTR2 ATP2C2 SNX2 ST8SIA6 BRMS1 LRRK2 PCLO PRKCSH EWSR1 OR4D1 MYF6 SLC4A9 RBBP7 H2BC11 GLRX2 LIPH SMARCA1 CLDN8 BCORL1 PPFIA1 OR8S1 AHCYL1 ELOC ADGRG6
AKAP8 RBM19 TUSC2 TAS2R42 GMPS PCBP1 CALM2 DHX38 SLC26A2 IFNA17 TNK2 TGFBR2 HAS1 TRPM2 GOLGA4 CSGALNACT1 GSK3B POLR2H ZNFX1 ESRRA ANTXR1 HPS6 MBL2 LRP11 MMP25
YME1L1 MAP3K2 IMPDH2 CHRNA4 HIBCH DGKG CPM CBR1 GNGT2 VANGL1 CABP4 NMNAT3 MAP2K3 PPT1 MBD3 BMAL1 ARSL ATP13A2 GPR75 MITF TUBB2A DECR1 RPS3A MAX ZNF16
CTNNB1 CHD1 LIMS1 HAL TRIR UTP4 XYLB NMBR UBE3A PRDX3 OXSR1 UBA52 MPG ZFP62 HSD17B2 KRTAP23-1 CCNT1 GALNT6 MYNN TPM2 ST3GAL5 SCARF1 PLRG1 COX6B2 RNF183
AHCYL2 SYNCRIP PLAGL2 SLC2A1 HIPK4 UBXN8 OR10S1 PPIH GPN3 EMD GRIA4 SLC28A2 ZCCHC3 BAG4 AOX1 EIF2B2 SLC9A2 SRPK1 EDAR SPINK2 EML2 TMEFF2 GLS ZBTB33 ZNF154
TOX2 SLC4A7 SCAP ROCK1 ABCC13 MS4A7 IL16 AGAP2 CTSE ZNF692 ATP10A SLA2 CYB5R3 UQCRQ TRIM31 PRPH2

Decreased fitness (191):
LUZP4 NCOA3 MAT1A LDHA SULT1C4 KRT19 LOC286297 STIL HSD11B1L DLX3 TGIF1 ATR EDF1 TSTD2 RB1CC1 NXF1 POLR1B MKRN3 DICER1 SEM1 SNRPA1 ALYREF FCRLA RPS6KB1 AKR1D1
ADCY3 KDM3A ZNF579 SLC14A2 SPINK4 KISS1 ALDH8A1 COL4A2 IL17A GPR119 KCNB2 POLA1 MYOC KRT13 KIF5B CASK GALE PRPF18 COL8A1 HS3ST3B1 USP37 ADAR SOX4 SNU13 CYP21A1P
SNRPF CYP21A2 RASL11B INSM1 CD36 LUC7L2 SPEN PRKCI BATF2 SAMD4B SLC30A1 SLC2A11 ABCB7 H2AC17 NCBP2 UBR5 ARSJ LARGE1 KITLG COL14A1 SNRPE CYP4F22 OTUB2 ATF2 SIX6
TNFRSF8 IRF9 APOBEC3G PSMD12 ARIH1 TBC1D9B IL1RN YAP1 TULP4 PLA2G7 TSPAN17 EIF3I ZNF835 DNAJC6 CSF3R GRK5 DDX24 CTAGE1 DDX60 ZNF8 GIT2 POU4F3 KCNA1 HTT POLE2
TBX4 STEAP3 RAD52 GPX4 CSF2 H2AC15 KLK8 RAP1GDS1 RARA CDX4 ISCU PEX11B MMP23B SNRPA ATF4 CARM1 VPS28 CEACAM6 ZSCAN20 ZNF253 ZNF738 TAP2 STK3 SSRP1 LANCL1
ABHD11 SEMA6D BIRC6 OR7G2 UBL4A ATM AFP FOXE3 PPP2R5A ZNF358 STON1-GTF2A1L CBLL2 PTPRC HLA-DRB6 MYBPH GPR32 CRADD LRSAM1 TAS2R14 TAS2R38 TRIM50 UGDH TFAP2C ATP1B1 SFSWAP
SLC12A5 MAP7D1 EFNA3 PHKA1 TNFSF15 ZNF22 MDFI HNMT PTPRM PKN3 LAMP1 HNF1A DSCAM NSRP1 FLG2 NHERF2 RHEB PRRG4 CXCL16 RNF130 TSHZ3 ST6GALNAC4 GLE1 CAPZB ADAM9
HCRTR2 ESPL1 PUF60 LYVE1 BRPF3 RGS18 CNTRL SCN5A RASAL1 ANXA3 APLP1 SF3B4 CFLAR BAAT RNF138 MAD1L1

Gene set: BT20
Human, Caucasian, breast, carcinoma cell line. Morphology: epithelial-like; species: human, Caucasian female 74 years old; tissue: breast; tumor: carcinoma. (BRENDA Tissue and Enzyme Source Ontology, BTO_0001466)
